Organism: Homo sapiens
Source: Enrichr library Rummagene signatures
Set type: gene sets mined from supplementary tables of open-access papers
Resource: https://rummagene.com/

Labelled up (107):
- ACAD10 (acyl-CoA dehydrogenase family member 10)
- ACHE (acetylcholinesterase (Yt blood group))
- ACOT8 (acyl-CoA thioesterase 8)
- ADGRB1 (adhesion G protein-coupled receptor B1)
- ANK1 (ankyrin 1)
- ANKRD63 (ankyrin repeat domain 63)
- APH1B (aph-1B gamma-secretase subunit)
- ARSG (arylsulfatase G)
- ASPSCR1 (ASPSCR1 tether for SLC2A4, UBX domain containing)
- BBC3 (BCL2 binding component 3)
- BIK (BCL2 interacting killer)
- BTG2 (BTG anti-proliferation factor 2)
- C1QTNF6 (C1q and TNF related 6)
- CA11 (carbonic anhydrase 11 (inactive))
- CACNB3 (calcium voltage-gated channel auxiliary subunit beta 3)
- CALCOCO1 (calcium binding and coiled-coil domain 1)
- CASP7 (caspase 7)
- CCDC102A (coiled-coil domain containing 102A)
- CD7 (CD7 molecule)
- CERCAM (cerebral endothelial cell adhesion molecule)
- CPE (carboxypeptidase E)
- CRYL1 (crystallin lambda 1)
- DOCK6 (dedicator of cytokinesis 6)
- DUSP8 (dual specificity phosphatase 8)
- ELMO3 (engulfment and cell motility 3)
- EMC10 (ER membrane protein complex subunit 10)
- EPPK1 (epiplakin 1)
- FABP6 (fatty acid binding protein 6)
- FCRLB (Fc receptor like B)
- GAA (alpha glucosidase)
- GAB2 (GRB2 associated binding protein 2)
- GAB4 (GRB2 associated binding protein family member 4)
- GANAB (glucosidase II alpha subunit)
- GDPD5 (glycerophosphodiester phosphodiesterase domain containing 5)
- GIPR (gastric inhibitory polypeptide receptor)
- GOLT1A (golgi transport 1A)
- GPER1 (G protein-coupled estrogen receptor 1)
- GRIN2C (glutamate ionotropic receptor NMDA type subunit 2C)
- HABP4 (hyaluronan binding protein 4)
- HES2 (hes family bHLH transcription factor 2)
- HEXIM2 (HEXIM P-TEFb complex subunit 2)
- IDUA (alpha-L-iduronidase)
- JUN (Jun proto-oncogene, AP-1 transcription factor subunit)
- KLHL24 (kelch like family member 24)
- KREMEN2 (kringle containing transmembrane protein 2)
- LATS2 (large tumor suppressor kinase 2)
- LGALS9 (galectin 9)
- LGALS9B (galectin 9B)
- LGALS9C (galectin 9C)
- LTC4S (leukotriene C4 synthase)
- LTK (leukocyte receptor tyrosine kinase)
- MAP3K10 (mitogen-activated protein kinase kinase kinase 10)
- MB (myoglobin)
- MEIS3 (Meis homeobox 3)
- MEIS3P1 (Meis homeobox 3 pseudogene 1)
- MEIS3P2 (Meis homeobox 3 pseudogene 2)
- MROH6 (maestro heat like repeat family member 6)
- MSLN (mesothelin)
- MSRA (methionine sulfoxide reductase A)
- MUC20 (mucin 20, cell surface associated)
- MYO15B (myosin XVB)
- NANOS1 (nanos C2HC-type zinc finger 1)
- NOXA1 (NADPH oxidase activator 1)
- NPAS1 (neuronal PAS domain protein 1)
- NPM2 (nucleophosmin/nucleoplasmin 2)
- NUDT14 (nudix hydrolase 14)
- OGFR (opioid growth factor receptor)
- OSBPL5 (oxysterol binding protein like 5)
- PDZD7 (PDZ domain containing 7)
- PEX6 (peroxisomal biogenesis factor 6)
- PGLS (6-phosphogluconolactonase)
- PIK3R3 (phosphoinositide-3-kinase regulatory subunit 3)
- PNRC1 (proline rich nuclear receptor coactivator 1)
- POLD4 (DNA polymerase delta 4, accessory subunit)
- POLR2J (RNA polymerase II subunit J)
- POLR2J2 (RNA polymerase II subunit J2)
- POLR2J3 (RNA polymerase II subunit J3)
- PPP1R1B (protein phosphatase 1 regulatory inhibitor subunit 1B)
- PRF1 (perforin 1)
- PRKAR1B (protein kinase cAMP-dependent type I regulatory subunit beta)
- PTK6 (protein tyrosine kinase 6)
- RAB37 (RAB37, member RAS oncogene family)
- RHOB (ras homolog family member B)
- RNF223 (ring finger protein 223)
- RUNDC3B (RUN domain containing 3B)
- SECTM1 (secreted and transmembrane 1)
- SHFL (shiftless antiviral inhibitor of ribosomal frameshifting)
- SLC25A20 (solute carrier family 25 member 20)
- SLC67A1 (solute carrier family 67 member 1)
- SMIM1 (small integral membrane protein 1 (Vel blood group))
- SNCG (synuclein gamma)
- SOX4 (SRY-box transcription factor 4)
- SPATA24 (spermatogenesis associated 24)
- SPRY1 (sprouty RTK signaling antagonist 1)
- SYT5 (synaptotagmin 5)
- TBC1D9 (TBC1 domain family member 9)
- TGFBR3L (transforming growth factor beta receptor 3 like)
- TLE5 (TLE family member 5, transcriptional modulator)
- TLE6 (TLE family member 6, subcortical maternal complex member)
- TMEM219 (transmembrane protein 219)
- TMEM221 (transmembrane protein 221)
- UCP2 (uncoupling protein 2)
- VAV1 (vav guanine nucleotide exchange factor 1)
- VGLL4 (vestigial like family member 4)
- ZNF467 (zinc finger protein 467)
- ZNF629 (zinc finger protein 629)
- ZNF791 (zinc finger protein 791)

Set: PMC7264249-41389 2020 240 MOESM2 ESM.xls-Tab9 siG2-UP GLIS2 Target genes-Table 9 Up-regulated Genes After GLIS2 Knockdown And Adjacent To GLIS2 Binding Sites
Study: PMC7264249
